Compound: SAR260301
Species: Homo sapiens
Database: DGIdb

Targets (7):
- PIK3C2G (phosphatidylinositol-4-phosphate 3-kinase catalytic subunit type 2 gamma): inhibitor; GuideToPharmacology
- BRAF (B-Raf proto-oncogene, serine/threonine kinase): JAX-CKB
- PIK3CA (phosphatidylinositol-4,5-bisphosphate 3-kinase catalytic subunit alpha): inhibitor; CancerCommons, GuideToPharmacology
- PTEN (phosphatase and tensin homolog): JAX-CKB
- PIK3CB (phosphatidylinositol-4,5-bisphosphate 3-kinase catalytic subunit beta): inhibitor; GuideToPharmacology
- PIK3C3 (phosphatidylinositol 3-kinase catalytic subunit type 3): inhibitor; GuideToPharmacology
- PIK3CD (phosphatidylinositol-4,5-bisphosphate 3-kinase catalytic subunit delta): inhibitor; GuideToPharmacology
